PD-0183812
Homo sapiens, DSigDB

Evidence: Therapeutic Target Database

Inhibitor (10):
- FGFR3 (fibroblast growth factor receptor 3)
- FGFR2 (fibroblast growth factor receptor 2)
- FGFR1 (fibroblast growth factor receptor 1)
- CDK4 (cyclin dependent kinase 4)
- PCNA (proliferating cell nuclear antigen)
- CDK2 (cyclin dependent kinase 2)
- CCNA2 (cyclin A2)
- CDK6 (cyclin dependent kinase 6)
- FGFR4 (fibroblast growth factor receptor 4)
- CCNE1 (cyclin E1)
